Organism: Pseudomonas aeruginosa PAO1
Source: Gene Ontology annotations
Aspect: molecular function
Evidence codes: IBA biological aspect of ancestor; IEA electronic annotation; ISS sequence or structural similarity

Genes annotated directly (4):
- cioB (cyanide insensitive terminal oxidase): enables, IBA
- napC (cytochrome C protein NapC): enables, IBA
- sdhB (succinate dehydrogenase iron-sulfur subunit): enables, IEA; ISS PMID:16864590
- sdhD (succinate dehydrogenase subunit D): enables, IBA

Genes annotated directly: enables, IEA; IBA (7):
cioA, etfA, etfB, fdnG, fdx, PA5400, PA5401

Genes annotated directly: enables, IEA (66):
azoR1, azoR2, azoR3, azu, cc4, ccoO1, ccoO2, ccoP1, ccoP2, ccpA, coIII, coxB, cti, cycB, cyoC, dipZ, dsbB1, dsbB2, exaB, fdnI, fdxA, napA, nirC, nirM, nirN,
nirS, norC, nqrF, PA0007, PA0422, PA0521, PA0541, PA0918, PA1600, PA1734, PA1941, PA2077, PA2078, PA2266, PA2478, PA2481, PA2482, PA2715, PA2807, PA2936, PA3490, PA3491, PA3493, PA3575, PA4371,
PA4429, PA4430, PA4571, PA4619, PA4691, PA4883, PA5248, PA5328, PA5491, pvcD, rubA1, rubA2, sdhA, sdhC, snr1, wrbA

Further genes annotated to more specific terms (26):
ccoN1, ccoN2, ccoQ1, ccoQ2, coxA, cyoA, cyoB, cyoD, ndh, norB, nosZ, nuoA2, nuoB, nuoD, nuoF, nuoG, nuoJ, nuoL, nuoM, nuoN, PA1056, PA1856, PA1883, PA2953, PA4133,
PA4431

GO term: electron transfer activity
A molecular function representing the directed movement of electrons from one molecular entity to another, typically mediated by electron carriers or acceptors, resulting in the transfer of energy and/or the reduction-oxidation (redox) transformation of chemical species. This activity is fundamental to various biological processes, including cellular respiration and photosynthesis, as well as numerous enzymatic reactions involved in metabolic pathways.
Identifier: GO:0009055
Parent terms: is a molecular_function
Child terms with annotated genes: cytochrome-c oxidase activity (22); electron-transferring-flavoprotein dehydrogenase activity (1); quinol-cytochrome-c reductase activity (2); NADH dehydrogenase (ubiquinone) activity (12); cytochrome bo3 ubiquinol oxidase activity (4)
